Organism: Homo sapiens
Source: Enrichr library Rummagene signatures
Set type: gene sets mined from supplementary tables of open-access papers
Resource: https://rummagene.com/

Labelled up (748):
EYA1, ZDHHC2, UCN2, ERFE, TMEM100, PCSK7, SHE, PPP1R14A, MMP28, CCDC190, TLE2, TMEM150C, GPC4, HPS5, CHN2, FGF14, NPR3, PTX3, ABCA6, RIPOR2, AR, CORO6, STEAP4, IGFBP2, CCDC68,
HSBP1L1, ATOH8, LASP1, ZNF638, DMRTA1, NR4A1, TUT4, SAMD5, KNSTRN, POFUT3, CRYAB, VGLL3, MID2, IL7R, DMPK, CTNNB1, TEX2, FOXN3, RTN1, RASL11A, USP53, CRISPLD2, GPHRA, SPARCL1, TMEM178A,
AGTR1, DCN, KCNIP3, SH3TC2, RAB40A, CLEC3B, NKD2, ACTA2, RNF115, IL6ST, MFGE8, RERG, PRKAG2, FBLN5, CPPED1, PRKCH, FLVCR2, GLCCI1, RAB40AL, CCDC3, ZHX3, ALOX15B, PLXNA2, ZNF641, CA2,
MSLN, ABTB1, SLC44A1, PRELP, IGSF10, GMNC, ALDH5A1, RANBP3L, SAMHD1, ITGA5, SRRM3, STC1, APCDD1, ALDH6A1, RABGAP1, EEPD1, ENDOD1, CYP7B1, IFITM2, SPINT2, MAP3K8, RIMS1, KIAA0040, ABLIM2, MAGI2,
CDH4, KLF15, HHIP, FOXO1, GTF2IRD2, AMPD3, OPN3, LRRFIP2, LY75-CD302, PARD3B, FKBP5, PCGF5, SLC7A2, RAB40B, EVA1C, MGLL, FGF7, FAM107A, ADM, TSC22D3, C1QL1, LRRC1, LRRK2, ARHGEF19, NAV2,
ZFP36L2, ANGPT1, PLEC, PLXNB1, BCO2, COL11A1, SLC2A9, FAM43A, PDE1A, IL6R, LDB3, LAMA2, ZDHHC3, EBF2, ROS1, INMT, DNAJC6, PHACTR2, TRIM36, RAMP1, TM6SF2, TMEM130, ADCY3, PF4V1, WASF3,
CYP39A1, CHST2, APOL2, CACNA1C, ZBTB16, COL8A1, RGMA, SH2B1, ANXA8, ELN, NUDT11, P2RX5, NFYB, CHST7, FAIM, TGFBR3, ADRB2, COMP, KAZN, C3, ZCCHC18, HDAC5, NRCAM, ARMC8, HPSE,
AFF2, COLGALT2, UQCRC1, CD302, KLHL3, MYPN, MTSS2, ARHGEF28, SBSPON, IRS2, APOL4, CENATAC, CFD, HVCN1, HSPA2, OCA2, HSPB3, HACD2, TIMP2, RSPO2, SORBS3, CADM3, SLITRK4, IGF2, KRT7,
APBB2, OTOGL, HIP1R, DAAM2, PRKAR2B, KLF5, ITGBL1, RSPO1, MFSD2B, RGL3, CCDC69, C5AR1, CEBPA, IKZF2, DPEP1, FMO3, DUSP4, CPM, TRPC6, RNF144B, MYBPHL, SOD3, PCDH7, PEX11A, JAM2,
CRACDL, NXPH3, FRMD4B, NR2F1, AOX1, CCND3, SAA2, PLCE1, MYO6, DENND3, HRCT1, PHYHD1, FOS, PARM1, CCNYL2, DSTN, SYNGR2, TMEM237, RIPOR3, MTARC1, ITIH3, GAS6, ID1, C5AR2, HIP1,
FOXD2, CCDC9B, SIPA1L1, RCBTB2, SULT1E1, IL27RA, TP53I11, PIK3R1, PHC3, TSPAN12, SMARCD2, SYNE2, COL4A4, ALPL, MYO16, DUSP23, ID4, AGFG2, AOC2, ROR2, SLC2A8, ST6GAL1, DMD, RNF141, ENAH,
PTGER4, PDE8B, STRADB, PROSER2, METTL5, DDR1, BRIX1, IGF2BP2, FRZB, ADHFE1, PITPNM3, PKDCC, CLIC6, PCDH9, IFITM3, NEGR1, OVGP1, PTGER2, SPATS2L, ITPRIPL1, EPB42, ITGA10, MAOB, OSBPL5, NSMF,
RAD1, MAP3K5, IVD, CAMK2N1, CATSPERG, LTB4R, ABCC4, SMAD9, SYN2, NEIL1, OSR2, ZFP36, FCMR, RAB3D, CEBPD, EDNRA, TG, LAMA5, SDK1, CFLAR, NKAIN2, PPP4R4, HIPK2, TTC23L, VEPH1,
RAB11FIP1, LMNTD2, PALLD, H2BC11, VCL, SLC16A12, AMN1, MATN3, GCHFR, TBC1D1, MCTP1, PM20D2, CCNYL1, FBLN1, DUSP1, ATP6V0A4, TNS2, RBM28, PTPRO, ADAP1, CCDC13, FOXO4, TNS3, IRX6, STK25,
DNAJC22, LGI3, CMTM8, MT1X, CYP4X1, CDC50B, TIMP4, LMO3, PRRG4, SKP2, AMOTL2, ECE2, ATP10A, YPEL2, NOG, FEZ2, MEIS3P1, ATP2A1, SLC25A27, ADH1C, TLDC2, GDF7, LEP, ADAM10, MYRIP,
ANXA2, KCNK6, APOL3, OBSL1, GPR17, RANBP17, GMPR, STON1-GTF2A1L, SPRY1, TASP1, NRK, STMN1, SNX18, NPAS2, ADRA1B, APOL1, SERPINA12, CORIN, AXIN2, TLR4, TRAPPC9, TRNP1, ZC3H12D, SLC7A6, LGR5,
ABCC3, PLEKHA6, ANKRD34A, TSPAN8, SLC26A6, SYNPO2, CILP, CNKSR3, GRIA1, FGFR3, TSPAN18, STXBP5, NEXN, TCEAL5, NPY2R, PDE4DIP, DBNL, ADAMTS9, GLRA1, SAT1, IL12RB2, CKB, PRKD1, MB21D2, ANK1,
PGM1, NACC2, WDFY3, GLUL, ARHGAP23, DUSP5, FGD4, ARMC12, ALCAM, NALCN, BAMBI, SCNN1A, NT5DC3, GNB4, SSB, VIT, ATXN7L2, HCK, WNK3, MED12L, LMOD1, RGCC, TAGLN, HNMT, HIVEP3,
CILP2, MYOZ2, SLC38A4, ACAN, SLPI, KCNRG, RIMS4, APOD, SHANK2, ITGA1, BCL6, QKI, GALNT15, MOCS1, SHISAL2B, PRR15, CCDC159, TCEAL3, HR, DAPK1, TPD52L1, LPAR6, BMP6, LHFPL6, TMEM59L,
ARHGAP24, FOXP2, ART3, TMTC1, A4GALT, FPR1, MMP7, REV3L, TAF4B, FGL2, ELL2, CACNB2, CCNYL3, H2AJ, MEIS3, ISG20, LEPR, SLC14A2, GPX3, CENPV, PF4, MYH3, CLP1, TCF21, PLEKHG2,
SOX13, S1PR3, ARHGAP21, TBX15, FBN2, PPARG, HOPX, PLEKHA7, ARMCX4, KLHL29, IRAG1, ABCA8, SGCG, KRT5, ITPR1, SORBS2, ADH1A, THSD7B, KLHL23, SH3RF3, ADGRL1, GPM6B, OLAH, PPL, TIPE3,
ETNK2, WTIP, AARD, FRY, FBXO32, SULF2, PRRT4, TM4SF20, DIXDC1, ABLIM3, ENPP5, PDGFD, B3GALT2, GSN, NPTXR, CYB5A, SLX9, PPM1N, CYP19A1, FZD4, MAP2, NFXL1, NPAS1, VSNL1, SORBS1,
PHKA2, ANXA8L1, SLC38A2, GGT5, ACSS1, MAP6, PANK1, BDH1, BCL2L1, EMILIN3, AFAP1L1, CYP2U1, KCNB1, HSPB1, WHRN, NRP2, CPNE7, GHR, MINDY2, TTLL11, FRMD3, SYT15B, ANXA2P2, ATP5MC2, HIF3A,
ABCA13, C2CD2, NEBL, NIPAL2, SLC37A1, EPHB6, SPON1, EFHD1, ARHGAP29, HSPB2, ABAT, BFSP1, KIF17, OVCH2, RASGRP2, SBF2, CIDEC, OLFML2A, PIK3CD, REM1, ANKRD1, GPHRB, PISD, PGGHG, SUSD2,
IMPA2, SMOC1, MAP2K3, CDKN1C, GTF2IRD2B, TGM1, TNS4, NEDD9, ISM1, MAOA, PTK2B, HOXC13, SELENOP, SPCS3, NFKBIA, ETV4, SIX1, TENT5B, REPS2, PDGFRL, GREB1L, TWIST1, CYP4B1, ADGRG2, GCLC,
MCCC1, ID3, ERGIC1, SLC46A3, HDAC9, GLDN, FARP2, CBR4, SULT1B1, DDAH1, STON1, GAS1, ADAMTS7, OMD, FMO2, SP110, SVEP1, NUDT4, TRPV4, EMP1, GNAQ, OLFML3, ARHGAP26, SLC4A11, GADD45B,
RFTN1, FZD5, PTCH1, EPHX1, PRICKLE4, CCNL1, TMOD1, RCAN2, PDK4, PRR5L, CD82, CFH, CCDC54, FMO5, GK5, ACTC1, SHISA9, PITPNM1, ARRDC2, PIGZ, RAI2, THRB, MEIS3P2, CLIC3, ADARB1,
NUDT10, PGAM2, ADH5, KIFC2, ZG16B, SAA1, IL18, LMCD1, ANGPTL4, PLCD1, WFDC1, SLC45A1, LPIN3, KLHL9, RPS6KA2, KCNT2, DTX4, ANKRD6, LY75, MT2A, RASL10B, B3GALT4, ZCCHC12, LRRC4, CNTN3,
APOB, MGST1, PPP1R21, C1QTNF7, GLIS1, TINAGL1, COL7A1, ERRFI1, PER1, FNBP1L, ADH1B, FKBP1B, PTH1R, ASB5, RAVER2, NHERF2, NUDT7, SORT1, LIMCH1, CALCOCO2, TBC1D8, ANKFN1, VSIR, NYAP1, TACC1,
EPS8, PDXK, SAA4, NATD1, NFIA, NCOA3, HES6, KMO, MCAM, NID2, TOB1, TGFB2, SYT15, NAV3, IRAK3, MAMDC2, IGF1R, SESN3, FSTL3, UBR3, JPH2, RAB11FIP3, OFD1

Gene set: PMC6344081-elife-40364-supp8.xlsx-Ctrl-Si Diff Expressed Genes up-Symbol
Study: PMC6344081
